# chemokine receptor binding (GO:0042379)

Organism: Danio rerio
Source: FishEnrichr library GO Molecular Function 2018
Set type: genes annotated to a Gene Ontology molecular function

Genes (29):
ccl19a, ccl19b, ccl20a, ccl20b, ccl25a, ccl25b, ccl32a, ccl34b, ccl35, ccl36, ccl38, ccl38a, ccl39.6, ccl44, cxcl11.7, cxcl12b, cxcl18b, cxcl19, cxcl20, cxcl32b, cxcl8a, cxcl8b, cxl34b, LOC100002392, LOC100334604,
LOC101883994, LOC101884623, LOC567656, xcl32a
